Organism: Homo sapiens
Source: miEAA, NPInter mature

microRNAs (1):
hsa-miR-106a-3p

microRNA set: RP11-21L23.2
